Transcription factor: AG (AT4G18960)
Species: Arabidopsis thaliana
Database: AGRIS AtRegNet

Confirmed direct targets, activated (3):
AT2G27330, GIK, SHP2

Confirmed direct targets, activated, PMID 11006335 (1):
- SUP (C2H2 and C2HC zinc fingers superfamily protein)

Confirmed direct targets, activated, PMID 15634696 (5):
GA3OX1 AG CRC SEP3 AP3

Unconfirmed direct targets, activated (22):
HB40, ATC, AT5G40860, AT4G02180, HON5, PER4, AGL19, PMEI5, MYB111, AT3G61410, PLPB, NAC6, AT4G09100, BEE3, PRK1, WRKY38, AT5G12000, AT5G39540, AT2G15590, MYB110, AIR1, AGL21

Unconfirmed direct targets, activated, PMID 15634696 (7):
AT1G02190, AT1G47610, AT3G11000, ATH1, ENDO3, NUB, REM22

Unconfirmed direct targets, repressed, PMID 11440721 (1):
- WUS (Homeodomain-like superfamily protein)
